Gene list: PMC3102668-pone.0019774.s020.xls-LR9 Vs LR8-up Regulation-Human Gene
Species: Homo sapiens
Database: Enrichr library Rummagene signatures
Study: PMC3102668
Set type: gene sets mined from supplementary tables of open-access papers
Resource: https://rummagene.com/

Labelled up (61):
UQCRFS1P1, MED28, COL6A1, UBE2G1, MAFG, RNF130, MAPK3, NDUFAB1, PDHB, LSM6, ZNF639, PABPC4, DNAJB6, ARPC1B, PLXNB1, TGFBI, KPTN, PSMD8, MED24, DECR2, UBA3, SON, WWP2, PIGC, PDLIM7,
MYOM1, HSPA1A, VDAC1, PREB, FLNC, ARFIP1, UQCRFS1, GPR157, GYG1, HLA-DQA1, TAP1, TXN2, NDUFB7, HSPB2, PNPO, IRF2BP1, MAZ, ZNF219, HLA-DQA2, PDE6D, PDCD5, CAPZA2, TGIF1, VKORC1, HSPB7,
NAA38, HNRNPUL1, FH, ANAPC13, DDB2, GTF2A2, ARIH2, MLLT3, SLC37A4, CD74, ARF6
